TG(18:0/22:4(7Z,10Z,13Z,16Z)/22:5(4Z,7Z,10Z,13Z,16Z))
Homo sapiens, Harmonizome dataset HMDB Metabolites of Enzymes

Link: http://www.hmdb.ca/metabolites/HMDB45254
Set type: metabolite
Association: protein-metabolite associations by manual literature curation
Measurement: association by literature curation

Genes (34):
- DGAT1 (diacylglycerol O-acyltransferase 1)
- APOE (apolipoprotein E)
- CETP (cholesteryl ester transfer protein)
- LIPC (lipase C, hepatic type)
- PNLIPRP1 (pancreatic lipase related protein 1)
- CEL (carboxyl ester lipase)
- MOGAT1 (monoacylglycerol O-acyltransferase 1)
- APOA1 (apolipoprotein A1)
- APOA5 (apolipoprotein A5)
- CPT1B (carnitine palmitoyltransferase 1B)
- CD36 (CD36 molecule (CD36 blood group))
- DGAT2 (diacylglycerol O-acyltransferase 2)
- SLC27A1 (solute carrier family 27 member 1)
- MOGAT2 (monoacylglycerol O-acyltransferase 2)
- PNLIPRP2 (pancreatic lipase related protein 2 (gene/pseudogene))
- LIPF (lipase F, gastric type)
- PLB1 (phospholipase B1)
- PNPLA4 (patatin like domain 4, phospholipase and triacylglycerol lipase)
- LIPE (lipase E, hormone sensitive type)
- P4HB (prolyl 4-hydroxylase subunit beta)
- LIPA (lipase A, lysosomal acid type)
- APOA4 (apolipoprotein A4)
- APOC3 (apolipoprotein C3)
- MOGAT3 (monoacylglycerol O-acyltransferase 3)
- MTTP (microsomal triglyceride transfer protein)
- CES1 (carboxylesterase 1)
- PNLIP (pancreatic lipase)
- APOB (apolipoprotein B)
- PNPLA3 (patatin like domain 3, 1-acylglycerol-3-phosphate O-acyltransferase)
- CPT2 (carnitine palmitoyltransferase 2)
- LIPG (lipase G, endothelial type)
- LPL (lipoprotein lipase)
- MGLL (monoglyceride lipase)
- CPT1A (carnitine palmitoyltransferase 1A)
